# scolopale cell

Organism: Drosophila melanogaster
Source: Alliance of Genome Resources curated wild-type expression

Cell that surrounds the distal tip of the scolopidial neuron dendrite. It secretes a cylindrical structure around the dendrite, known as a scolopale rod, that is juxtaposed to the apical, extracellular tube (or cap) also secreted by the scolopale cell.

Genes expressed here (11):
- Nrg (Neuroglian): (embryonic stage 16, immunohistochemistry) PMID:16554482
- Naam (Nicotinamide amidase): (adult stage, in situ reporter) PMID:22939627
- crb (crumbs): (embryonic stage 16, immunohistochemistry) PMID:16554482
- fog (folded gastrulation): (embryonic stage 16, immunohistochemistry) PMID:17560973; (embryonic stage 17, RNA in situ) PMID:17560973; 2 more
- Nrx-IV (Neurexin IV): (embryonic stage 16, immunohistochemistry) PMID:16554482
- pinta (prolonged depolarization afterpotential (PDA) is not apparent): (third instar larval stage, in situ reporter) PMID:31447373
- trx (trithorax): (third instar larval stage, in situ reporter)
- Imp (IGF-II mRNA-binding protein): (embryonic stage 16, immunohistochemistry) PMID:19111951
- pros (prospero): (embryonic stage, in situ reporter) PMID:1673362; (embryonic stage, RNA in situ) PMID:1673362
- CAP (CAP): (third instar larval stage, in situ reporter) PMID:23293294; (third instar larval stage, immunohistochemistry) PMID:23293294; 2 more
- Cont (Contactin): (embryonic stage 16, immunohistochemistry) PMID:16554482

Further genes annotated to more specific terms (3):
- Calx (Na/Ca-exchange protein)
- nompA (no mechanoreceptor potential A)
- Trpgamma (Transient receptor potential cation channel gamma)

Identifier: FBbt:00005219
Synonyms: scolopidial sheath cell
Parent terms: is a sensory organ cell; part of scolopidium
Child terms with annotated genes: femoral chordotonal organ scolopale cell (3)
